# resistance to chemicals: decreased (tavaborole)

Organism: Saccharomyces cerevisiae S288C
Source: Saccharomyces Genome Database phenotype annotations

Genes whose perturbation gives this phenotype (55):
- MSC1 (double-strand break repair enhancer MSC1): null, heterozygous diploid, systematic mutation set PMID:24360837
- GCN20 (putative AAA family ATPase GCN20): null, homozygous diploid, systematic mutation set PMID:24360837
- NPP1 (nucleotide diphosphatase/phosphodiesterase NPP1): null, heterozygous diploid, systematic mutation set PMID:24360837
- YCR050C (uncharacterized protein): null, heterozygous diploid, systematic mutation set PMID:24360837
- YIH1 (Yih1p): null, heterozygous diploid, systematic mutation set PMID:24360837
- SRB8 (Srb8p): null, heterozygous diploid, systematic mutation set PMID:24360837
- FEN2 (Fen2p): null, heterozygous diploid, systematic mutation set PMID:24360837
- VBA2 (Vba2p): null, heterozygous diploid, systematic mutation set PMID:24360837
- YBR292C (uncharacterized protein): null, heterozygous diploid, systematic mutation set PMID:24360837
- YLR111W (uncharacterized protein): null, homozygous diploid, systematic mutation set PMID:24360837
- SLM5 (asparagine--tRNA ligase SLM5): null, heterozygous diploid, systematic mutation set PMID:24360837
- YBR300C: null, heterozygous diploid, systematic mutation set PMID:24360837
- YCR085W (uncharacterized protein): null, heterozygous diploid, systematic mutation set PMID:24360837
- MAL31 (maltose permease): null, heterozygous diploid, systematic mutation set PMID:24360837
- LCB1 (serine C-palmitoyltransferase LCB1): null, heterozygous diploid, systematic mutation set PMID:24360837
- ACL1 (ribosomal protein chaperone ACL1): null, heterozygous diploid, systematic mutation set PMID:24360837
- ELO2 (fatty acid elongase ELO2): null, heterozygous diploid, systematic mutation set PMID:24360837
- GCN3 (translation initiation factor eIF2B subunit alpha): null, heterozygous diploid, systematic mutation set PMID:24360837; null, homozygous diploid, systematic mutation set PMID:24360837
- LEU3 (leucine-responsive transcriptional regulator LEU3): null, heterozygous diploid, systematic mutation set PMID:24360837; null, homozygous diploid, systematic mutation set PMID:24360837
- RRT12 (Rrt12p): null, heterozygous diploid, systematic mutation set PMID:24360837
- DUG2 (glutamine amidotransferase subunit DUG2): null, heterozygous diploid, systematic mutation set PMID:24360837
- PPM1 (leucine carboxy methyltransferase): null, heterozygous diploid, systematic mutation set PMID:24360837
- LIN1 (U5 snRNP complex subunit LIN1): null, heterozygous diploid, systematic mutation set PMID:24360837
- FUB1 (Fub1p): null, heterozygous diploid, systematic mutation set PMID:24360837
- BUD31 (U2 snRNP complex subunit BUD31): null, heterozygous diploid, systematic mutation set PMID:24360837
- YCL001W-A (uncharacterized protein): null, heterozygous diploid, systematic mutation set PMID:24360837
- ARC35 (Arc35p): null, heterozygous diploid, systematic mutation set PMID:24360837
- CCW12 (Ccw12p): null, homozygous diploid, systematic mutation set PMID:24360837
- RPS14A (40S ribosomal protein uS11 RPS14A): null, heterozygous diploid, systematic mutation set PMID:24360837
- YCR087C-A (uncharacterized protein): null, heterozygous diploid, systematic mutation set PMID:24360837
- RAD18 (E3 ubiquitin-protein ligase RAD18): null, heterozygous diploid, systematic mutation set PMID:24360837
- PMP1 (proteolipid ATPase): null, heterozygous diploid, systematic mutation set PMID:24360837
- UBP3 (mRNA-binding ubiquitin-specific protease UBP3): null, homozygous diploid, systematic mutation set PMID:24360837
- ATG15 (triglyceride lipase ATG15): null, heterozygous diploid, systematic mutation set PMID:24360837
- MAL33 (transcription factor MAL33): null, heterozygous diploid, systematic mutation set PMID:24360837; null, homozygous diploid, systematic mutation set PMID:24360837
- YNL179C: null, homozygous diploid, systematic mutation set PMID:24360837
- PAT1 (deadenylation-dependent mRNA-decapping factor PAT1): null, heterozygous diploid, systematic mutation set PMID:24360837
- YCR043C (uncharacterized protein): null, heterozygous diploid, systematic mutation set PMID:24360837
- CDC60 (leucine--tRNA ligase CDC60): null, heterozygous diploid, systematic mutation set PMID:24360837
- SOL2 (Sol2p): null, heterozygous diploid, systematic mutation set PMID:24360837
- RHB1 (putative GTPase RHB1): null, heterozygous diploid, systematic mutation set PMID:24360837
- GCN2 (serine/threonine-protein kinase GCN2): null, homozygous diploid, systematic mutation set PMID:24360837
- YOR366W: null, heterozygous diploid, systematic mutation set PMID:24360837
- PHO89 (Pho89p): null, heterozygous diploid, systematic mutation set PMID:24360837
- PHO87 (SPX domain-containing inorganic phosphate transporter): null, heterozygous diploid, systematic mutation set PMID:24360837
- AHC2 (Ahc2p): null, heterozygous diploid, systematic mutation set PMID:24360837
- YCR025C (uncharacterized protein): null, heterozygous diploid, systematic mutation set PMID:24360837
- GCN4 (amino acid starvation-responsive transcription factor GCN4): null, heterozygous diploid, systematic mutation set PMID:24360837; null, homozygous diploid, systematic mutation set PMID:24360837
- PTC6 (type 2C protein phosphatase PTC6): null, heterozygous diploid, systematic mutation set PMID:24360837
- PUS7 (pseudouridine synthase PUS7): null, homozygous diploid, systematic mutation set PMID:24360837
- THR4 (threonine synthase THR4): null, homozygous diploid, systematic mutation set PMID:24360837
- COX17 (copper metallochaperone COX17): null, heterozygous diploid, systematic mutation set PMID:24360837
- RPL40A (ubiquitin-60S ribosomal protein eL40 RPL40A fusion protein): null, homozygous diploid, systematic mutation set PMID:24360837
- BRE5 (Bre5p): null, heterozygous diploid, systematic mutation set PMID:24360837; null, homozygous diploid, systematic mutation set PMID:24360837
- HAB1 (Hab1p): null, heterozygous diploid, systematic mutation set PMID:24360837

Parent terms: is a resistance to chemicals: decreased
